# mmu-miR-291b-3p

Organism: Mus musculus
Source: DIANA-TarBase v9

Targets supported by HITS-CLIP (8):
Smad7, Pkd1, Tars1, Tbc1d15, Zfp367, Naa50, Cltc, Kit
